Organism: Rattus norvegicus
Source: miEAA, GO Annotations indirect mature

microRNAs (1):
rno-miR-200a-3p

microRNA set: regulation of apoptotic process involved in outflow tract morphogenesis (GO:1902256)
